Organism: Homo sapiens
Source: Harmonizome dataset Pathway Commons Protein-Protein Interactions
Set type: interacting protein
Association: protein-protein associations from low-throughput or high-throughput protein-protein interaction data
Measurement: association by data aggregation

Genes (22):
BRCA1 CSH1 EGFR FGFR3 GH1 GH2 GHR GRB2 IGF1R INSR IRS1 JAK2 KIAA0319 MAPK1 MAPK3 MET NTRK1 NTRK2 PRL PRLR RHBG SH2B2

Gene set: SH2B1
SH2B adaptor protein 1. This gene encodes a member of the SH2-domain containing mediators family. The encoded protein mediates activation of various kinases and may function in cytokine and growth factor receptor signaling and cellular transformation. Alternatively spliced transcript variants have been described. [provided by RefSeq, Mar 2009] (NCBI Entrez Gene Database, 25970)
Link: http://www.ncbi.nlm.nih.gov/gene/25970
